ERVW-1 (Homo sapiens): relations recorded in curated interaction databases

ERVW-1 interacts with ATF2 (BIND) [PMID 15546613]; E2F1 (BIND) [PMID 11799067]; E2F4 (BIND) [PMID 11799067, 15525513, 15782160]; FLI1 (BIND) [PMID 15735734]; GCM1 (BIND) [PMID 15864327]; JUN (BIND) [PMID 15546613]; KMT2A (BIND) [PMID 15960974]; POLR2A (BIND) [PMID 15899964]; RBL2 (BIND) [PMID 15525513]; SIM2 (BIND) [PMID 11782478]; SLC1A4 (HPRD) [PMID 12050356]; SLC1A5 (HPRD) [PMID 12050356]; SMC5 (IntAct) [PMID 36373674]; SUZ12 (BIND) [PMID 15225548]; TAF1 (BIND) [PMID 15899964].